methylenetetrahydrofolate dehydrogenase (NADP+) activity
Sus scrofa, Gene Ontology annotations

Catalysis of the reaction: (6R)-5,10-methylene-5,6,7,8-tetrahydrofolate + NADP+ = (6R)-5,10-methenyltetrahydrofolate + NADPH.

Identifier: GO:0004488
Parent terms: is a oxidoreductase activity, acting on the CH-NH group of donors, NAD or NADP as acceptor
Aspect: molecular function
Evidence codes: IBA biological aspect of ancestor; IEA electronic annotation

Genes annotated directly (4):
- MTHFD1 (methylenetetrahydrofolate dehydrogenase, cyclohydrolase and formyltetrahydrofolate synthetase 1): enables, IEA; IBA
- MTHFD1L (methylenetetrahydrofolate dehydrogenase (NADP+ dependent) 1 like): enables, IEA
- MTHFD2L (methylenetetrahydrofolate dehydrogenase (NADP+ dependent) 2 like): enables, IEA; IBA
- MTHFD2 (methylenetetrahydrofolate dehydrogenase (NADP+ dependent) 2, methenyltetrahydrofolate cyclohydrolase): enables, IEA; IBA
